Organism: Mus musculus
Source: MSigDB 2026.2.Mm, Mammalian Phenotype Ontology

Members (10):
- Adamtsl2 (ADAMTS-like 2)
- Cyp19a1 (cytochrome P450, family 19, subfamily a, polypeptide 1)
- Ddo (D-aspartate oxidase)
- Esr1 (estrogen receptor 1 (alpha))
- Etv4 (ets variant 4)
- Grm7 (glutamate receptor, metabotropic 7)
- Grn (granulin)
- Kiss1r (KISS1 receptor)
- Lhcgr (luteinizing hormone/choriogonadotropin receptor)
- Nos3 (nitric oxide synthase 3, endothelial cell)

Gene set: MP_ABNORMAL_EJACULATION
anomalies in the ability to propulse semen from the genital ducts and the urethra to the exterior
Exact source: MP:0001378
